# tegaserod

Organism: Homo sapiens
Source: DrugCentral

Targets (5):
- HTR1A (5-hydroxytryptamine receptor 1A): gpcr
- HTR1D (5-hydroxytryptamine receptor 1D): gpcr
- HTR2B (5-hydroxytryptamine receptor 2B): antagonist; pKi 8.4; gpcr
- HTR3A (5-hydroxytryptamine receptor 3A): pKi 5.6; ion channel
- HTR4 (5-hydroxytryptamine receptor 4): partial agonist; mechanism of action; pKi 8.4; gpcr
